Organism: Homo sapiens
Source: ChEA3, ARCHS4 co-expression library
Content: the 300 genes whose expression follows the factor's most closely across public RNA-seq samples

Co-expressed genes (300):
NR2E3, TSPY15P, BTF3P11, MS4A18, DUX4, PTGFR, TMEM26, TGIF2LY, CFTRP3, CATSPER4, ZFYVE26, STS, RHOXF1, RBMXP2, FAM151B, FRMPD2, DUX4L17, CT55, TACR3, CATSPER1, DUX4L26, RXFP2, KLHL10, ADCY10, RHOXF1P3,
GTF2IP7, TEX11, KCNA7, C4BPB, SLC26A8, CATSPER2, GLYATL3, GSDMA, OR7E37P, FREM2, SPDEF, CCDC169, SUSD5, TAF7L, TMEM182, CIMIP4, SLFN12L, PIWIL2, ESR1, PIWIL3, PCDHA4, TCEANC, CDA, TBC1D29P, SNX29P1,
CCDC27, TMEM105, MBOAT1, SIRT4, SIGLEC30P, RHBG, AKAP3, OLA1P3, LRGUK, CCDC39, TCF23, SPATA6L, ASB3, BTF3L4, CACNA1F, CATSPER2P1, FRK, TLR10, FHL5, DMRT1, CEACAM22P, PIWIL1, CCDC40, CDY1, HTN1,
CDY2A, XKRY, CATIP, AP4S1, PIK3R3, HCAR1, PRYP4, ANKLE1, ALDH3B2, KIR3DX1, H2BW1, TBL1YP1, HELB, XKRYP7, CCDC125, TSLIG3C, CSPG4P12, TTC39DP, CCDC122, ZNF716, TIMD4, TIGD1, LHFPL5, NXNL2, ADAMTS16,
FBXO15, CATSPERG, BPY2, BPY2B, BPY2C, PKD1L2, BEAN1, AURKC, STARD10, GLIPR1L2, SPIRE2, BDNF, ABCA9, ATP6V0D2, FAM228B, GALR1, EFCAB3, ZNF674, MYLK3, KIAA2012, CA5A, WTIP, CFAP69, EFCAB6, GNB1,
TPTE2P2, PDE11A, FAM221A, POU5F2, TTC6, ZNF713, OPA3, ALG11, ZBTB8B, SH2D3A, CACNA1G, TOGARAM2, LRRC37A7P, PKNOX1, ZDHHC20P4, ACOT11, TPH2, ASPA, LDHBP2, BCAS4, LRCH3, OAZ3, TRIM73, CREB3L4, ARSG,
OR7D2, ASTN2, UBE3AP2, COX6B2, ICOSLG, KCNV1, DYDC1, NPAP1, ZNF665, TMC2, AKR1B15, NOS2P3, CYP27C1, TEX9, PCBD2, PRYP3, MCF2L2, ACKR2, KIF6, FER1L5, UBE2Q2P2, NPFFR1, CATSPER3, CCNB3P1, HDGF,
PPP5D1P, OR11A1, CDH1, GADL1, TMEM266, PCDHB1, ERVW-1, INO80C, OR7E13P, MORN3, IZUMO2, IFIT1B, TMEM212, LINC02210, ZNF774, CSMD1, PLA2G2C, ZNF793, MTND4P30, ZNF471, DNAH7, EYS, CA5B, HTRA4, FAM227A,
XBP1, MPV17L, TMEM78, REXO1L1P, HEMK1, PRKACG, PDCD6IPP2, OPRD1, RBM6, TOMM20, EPPIN, TMEM116, LPO, RGPD5, ABCD1P5, SLC22A20P, CLN5, C5AR2, CBX3P9, ZNF891, ATXN7L3, PTBP1P, DNAJC5B, CCDC38, FCRL5,
IGFL4, KLC3, SCLY, TCAF2, SNX29P2, SFXN2, PTGR2, MEIOC, WFDC1, NUGGC, INTU, RPAP2, DMAC2L, ZNF556, ADAM32, FGF13, SLC14A2, FSIP2, ADGRD2, FBXW12, STPG1, SLC22A25, ZNF675, CFAP92, FOXL2NB,
NUCB1, DAND5, RDH13, PACRGL, PMS2, LRRC57, IDO2, ZDHHC15, SHISA9, GGTLC1, SOCS5P1, HYKK, AIRE, PABPC1P11, ADAMTS7P4, ZNF670-ZNF695, GUSBP8, LRRC36, RNF222, FGF6, NAT16, PLIN5, EXOSC6, F2RL3, ASZ1,
STRBP, CYB5R5, PLA2G4C, HSFY1, CARD14, DHFR2, ZNF555, ZNF19, MIPOL1, PCDHGA8, DELEC1, P2RX5-TAX1BP3, FBXO24, PSPN, RPS6KA5, CLLU1, TLCD2, GSTO2, CFAP221, LRRD1, LAMP1, GANAB, RILPL1, PRR19, EFCAB5

Transcription factor: ESR2 (estrogen receptor 2)
